leading edge cell differentiation
Rattus norvegicus, Gene Ontology annotations

The process in which relatively unspecialized cells acquire specialized structural and/or functional features of leading edge cells, cells at the front of a migrating epithelial sheet.

Identifier: GO:0035026
Parent terms: is a epithelial cell differentiation
Aspect: biological process
Evidence codes: IEA electronic annotation; ISO sequence orthology

Genes annotated directly (2):
- Dab2 (DAB adaptor protein 2): involved in, IEA; ISO
- Jun (Jun proto-oncogene, AP-1 transcription factor subunit): acts upstream of or within, ISO
